# MP_DECREASED_ABDOMINAL_FAT_PAD_WEIGHT

Organism: Mus musculus
Source: MSigDB 2026.2.Mm, Mammalian Phenotype Ontology

less than average weight of the encapsulated adipose tissue in the abdomen

Members (10):
- Trpv1 (transient receptor potential cation channel, subfamily V, member 1)
- Ppard (peroxisome proliferator activator receptor delta)
- Kcnj11 (potassium inwardly rectifying channel, subfamily J, member 11)
- Dusp1 (dual specificity phosphatase 1)
- Npc1 (NPC intracellular cholesterol transporter 1)
- Abhd11 (abhydrolase domain containing 11)
- Prlr (prolactin receptor)
- Nr2c2 (nuclear receptor subfamily 2, group C, member 2)
- Klf3 (Kruppel-like transcription factor 3 (basic))
- Cdkal1 (CDK5 regulatory subunit associated protein 1-like 1)

Exact source: MP:0009287
